Gene set: NUGC-3
Species: Homo sapiens
Database: Enrichr library DepMap CRISPR GeneDependency CellLines 2023
Set type: genes whose CRISPR knockout reduces the fitness of a cancer cell line
Resource: https://depmap.org/

Genes (457):
CHCHD5, ISCA1, EMC4, PYURF, KRTAP5-3, GPI, ZMYND8, UQCC1, NAA35, DLST, CWF19L1, AARS2, MAPRE1, COX11, RPS2, SLC3A2, CHTF8, UBIAD1, SDHB, COASY, NDUFB8, EXOC4, BRPF1, TBC1D10C, SLC25A26,
SPECC1L, MST1, OR4N2, FCHO2, RRAGA, NUDT16L1, YBEY, GOLGA8N, SCAF8, RCC1L, YTHDF2, BLM, PRORP, TOR2A, XRCC4, STX4, MRPS6, WAC, EGFR, WDR36, MTRF1L, NDUFA9, CTDNEP1, KRTAP10-9, MCPH1,
GLRX5, ATAD5, MRPL12, SLC7A5, SDHAF2, MRPL18, CIRSR, RPUSD4, E2F1, BSG, DHODH, PNKP, DRAP1, ERAL1, VMA21, TCERG1, RICTOR, UQCRB, HSD17B12, SOX9, EMC1, NDUFAF3, INTS4, TWNK, TFB1M,
LLPH, KDM8, MEN1, INTS13, NDUFV2, MRPS25, MRPS27, CAND1, MED23, RELA, C1QBP, ZRANB2, ATP5PF, SCO2, YWHAZ, MRPS26, MYBL2, RABGEF1, METTL17, PIN4, GOLGA6D, QRSL1, SREK1, MED7, NDUFA13,
FOXK1, PAXIP1, SMG1, TAF6L, ATP5MG, ACOX1, SMARCD1, MRPL58, VEZT, TMCO6, RANBP1, ABHD11, RNF123, WDR4, PEF1, SLC4A7, GART, ZNF217, MRM2, TUFM, MRPL16, OR1E2, NME2, TEFM, TSEN34,
NFU1, SLC39A10, LAMTOR4, ATXN10, UBE2K, PIGY, IDH3A, SHLD2, LENG8, TAF1D, SNRPD3, RFC1, SUZ12, TIMM50, CUL2, LARS2, DDX28, MRPL28, MRE11, WARS2, PRUNE1, CAD, PGP, FOSL1, JUNB,
MCMBP, PTTG1, LEMD3, CARS2, NSRP1, TNPO1, XAGE3, PTBP1, GFM2, NDUFB5, MEAF6, SLX4, RPL35A, HARS2, NDUFB6, ATP5PO, CSH2, LIG3, EDC4, COX5B, CMC1, PARS2, CCDC12, COX6B1, HEATR6,
CBFB, KCTD10, MPRIP, STRIP1, LST1, MRPL51, IBA57, INTS14, CCDC137, MRPL47, MFN1, CDK6, FBXO11, DHX30, HIGD2A, RRN3, MRPL44, NGRN, NDUFAF4, SPRR1B, NPM1, COX19, NSUN4, ABCD1, GJA3,
DLD, NDUFV1, RAB10, HSD17B4, MRPS33, TNFRSF12A, ALG10B, IST1, RPRD2, TXNRD1, IMPDH2, SLC7A1, MRPL23, TDP2, THUMPD1, UBE2V1, FCGR1A, NDUFB4, H2AC25, INTS15, AIFM1, TRMT61A, UBA5, GMNN, TIPRL,
PRPF39, UCN, NCOA4, MRPL54, WDR70, NDUFB11, CHRNG, LCE1F, AQP7, ANKRD49, PITRM1, ABRAXAS1, GNB1, CPOX, CDC25B, OLA1, HIKESHI, NDUFA2, ARHGAP11A, DSCC1, TRMT10C, MYO15A, SPATA31A7, MRPL17, NDUFS2,
H2AC8, BNIP2, PSMG1, NOA1, MED24, LCE2C, COX10, RPSA, YJEFN3, HNRNPF, ZNF91, ENO1, IKBKG, MRPS31, NSMCE4A, BOLA3, KRT8, RPL7L1, MBTPS2, ABHD17A, SLIRP, RPL6, MRPL11, COX4I1, ALX3,
COA5, NDUFS7, ADAT3, FDX1, SCG5, HK2, SLC25A38, H2BC3, NFKB2, COXFA4, TMEM235, MRPL46, SPRR1A, NRDC, ARF1, KRAS, MTFMT, PRDM10, NASP, FGFR1OP2, PEX6, XRCC2, ASB6, EFR3A, TMX2,
POLG2, C9orf50, NARS2, CIAO2A, PEX5, RPL36A, FBXO7, INTS10, SLC2A1, OR51I2, GFM1, RNASEK, MICOS10, BET1, MRPS35, MRPL13, OR4K1, SLC25A5, TKT, ATP23, DNLZ, NDUFC1, HUS1, RFK, MED10,
CEP85, RPL23A, ORC3, LIAS, PFAS, CREBBP, IPPK, COQ2, C18ORF21, PNISR, ITPK1, DPY30, MRPS28, AVP, EPOP, MRPS18C, CYC1, GCSH, PDS5A, NDE1, EIF3K, TBC1D28, HEXIM1, CADM4, THAP5,
MTG1, SDHA, MRPS7, RBM18, GADD45GIP1, NDUFA6, RPIA, KRTAP21-1, MRPL14, EARS2, POLR2M, NSMCE2, KAT2A, EAF1, BBLN, MRPL20, DARS2, STAG2, TBL1XR1, TEN1, MRPL50, TRNAU1AP, NSMCE1, MRPS2, BRAT1,
NDUFAF7, MRPL22, RBM10, CDH1, PDSS1, ADSS2, ATP2B1, RPRD1B, SSBP1, NDUFS1, FARS2, SDHAF1, MRPS18B, WDR73, ZNF468, METTL1, CTNNA1, MRPL9, PEX1, RPL15, E2F3, HSD17B10, NDUFB1, RPL21, IMMT,
LRRC37B, FASTKD5, RAB6A, MRPL15, EEF1A1, CMIP, RARS2, TPRKB, MTIF2, MRPS17, LIN54, SFTA2, UMPS, UQCRQ, NDUFB2, RTRAF, NDUFA1, CACNB3, DNAJB12, H3C11, RPL13A, RPS10, MRPL24, BCS1L, SCO1,
NACA2, RHNO1, STXBP3, NFKBIE, MRPL3, UFM1, MIX23, PSMF1, ZBTB12, PAK2, ZFX, KEAP1, WAPL, PTCD1, HNRNPA1L2, YEATS2, HCCS, COA7, ATIC, ATP5ME, POLR1G, ICE2, RNF40, COX6C, STAMBP,
CWC25, NDUFA8, ELOF1, AURKAIP1, GLMN, ADH5, RRAGC
